# positive regulation of adiponectin secretion

Organism: Bos taurus
Source: Gene Ontology annotations
Aspect: biological process
Evidence codes: IEA electronic annotation

Any process that activates or increases the frequency, rate or extent of the regulated release of adiponectin from a cell.

Genes annotated directly (1):
- C1QTNF3 (C1q and TNF related 3): involved in, IEA

Identifier: GO:0070165
Synonyms: up regulation of adiponectin secretion; up-regulation of adiponectin secretion; upregulation of adiponectin secretion
Parent terms: is a positive regulation of hormone secretion; is a positive regulation of protein secretion; is a positive regulation of multicellular organismal process; is a regulation of adiponectin secretion
Regulates: positively regulates adiponectin secretion
